Disease: congenital adrenal hyperplasia
Species: Xenopus laevis
Database: Alliance of Genome Resources disease annotations
Description: A steroid inherited metabolic disorder that is characterized by adrenal insufficiency and variable degrees of hyper or hypo androgyny manifestations resulting from steroidogenic enzyme deficiency.
Identifier: DOID:0050811
Synonyms: adrenal hypoplasia congenita; congenital adrenal hyperplasias
Parent terms: is a physical disorder; is a steroid inherited metabolic disorder; is a Adrenogenital Syndrome; is a adrenal gland disease
Evidence codes: IEA electronic annotation

Associated genes (10):
- cyp11a1.S (cytochrome P450 family 11 subfamily A member 1 S homeolog): implicated via orthology, IEA based on CYP11A1 (Hsa)
- cyp17a1.L (cytochrome P450 family 17 subfamily A member 1 L homeolog): implicated via orthology, IEA based on CYP17A1 (Hsa)
- cyp21a2.L (cytochrome P450 family 21 subfamily A member 2, gene 1 L homeolog): implicated via orthology, IEA based on CYP21A2 (Hsa)
- igfals.L (insulin like growth factor binding protein acid labile subunit L homeolog): marker via orthology, IEA based on IGFALS (Hsa)
- pole.L (polymerase (DNA directed), epsilon, catalytic subunit L homeolog): implicated via orthology, IEA based on POLE (Hsa)
- por.L (P450 (cytochrome) oxidoreductase L homeolog): implicated via orthology, IEA based on POR (Hsa)
- por.S (P450 (cytochrome) oxidoreductase S homeolog): implicated via orthology, IEA based on POR (Hsa)
- ren.S (renin S homeolog): marker via orthology, IEA based on REN (Hsa)
- star.L (steroidogenic acute regulatory protein L homeolog): implicated via orthology, IEA based on STAR (Hsa)
- star.S (steroidogenic acute regulatory protein S homeolog): implicated via orthology, IEA based on STAR (Hsa)
